Gene set: abnormal hearing electrophysiology
Species: Mus musculus (genes given as human orthologs)
Database: Harmonizome dataset MPO Gene-Phenotype Associations
Description: anomaly in auditory function as it relates to electrical phenomena (Mammalian Phenotype Ontology, MP_0006335)
Link: http://www.informatics.jax.org/searches/Phat.cgi?id=MP:0006335
Set type: phenotype
Association: gene-phenotype associations from phenotyping studies of knockout mice
Measurement: association by various assays depending on phenotype

Genes (229):
ABHD12, ACAN, ACSL4, ACTG1, ADGRB1, ADGRV1, AFF3, AGAP1, AGTPBP1, ALG10, ALMS1, AP3B2, AP3D1, APOE, AQP4, ARSA, ARSB, ASIC2, ASIC3, ATOH1, ATP2B2, ATP6V0A4, ATP8A2, ATP8B1, BARHL1,
BMP4, BSN, CA8, CACNA1D, CACNG2, CALCB, CASP3, CCDC33, CDH23, CDKN1B, CDKN2D, CEACAM16, CHD7, CHRNA9, CIB2, CLDN11, CLDN14, CLDN9, CLEC16A, CLIC5, CLRN1, COCH, COL11A1, COL11A2, COL4A3,
COL4A4, COL9A1, CPLX1, CS, CSF1, CYP19A1, CYS1, DLX1, DMD, DNM1, DUOX2, DUSP6, ELMOD1, EMX2, EPS8L1, EPS8L2, ESPN, ESR2, EYA1, EYA4, FAM107B, FAS, FBXO11, FBXO2, FGF20,
FGF3, FGFR1, FGFR3, FOXI1, FOXN1, FSCN2, FZD4, GABRA5, GABRB2, GABRB3, GATA3, GFI1, GIPC3, GJB6, GJC3, GPX1, GRID1, GRID2, GRXCR1, HCN2, HOXB2, HPN, IDUA, IGF1, IL17RD,
ILDR1, IRS1, ISL1, KCNA10, KCNJ10, KCNMA1, KCNQ1, KCNQ4, KIT, KLC2, KLHL18, LAMA2, LARGE1, LHFPL2, LHFPL5, LMX1A, LOC102723475, LOXHD1, LRIG1, LRIG2, LRP2, LRRC4, LRTOMT, MARVELD2, MBP,
MCOLN3, MCPH1, MED11, METTL24, MIR96, MITF, MMP14, MPV17, MSRB3, MYH9, MYO15A, MYO6, MYO7A, NAGLU, NDP, NFKB1, NGFR, NIPBL, NOG, NOS1AP, NOTCH3, NPR3, NPTN, NTNG2, OGFOD3,
OTOA, OTOF, OTOG, OTOS, PAX8, PCDH15, PDZD7, PEX3, PHEX, PHF20, PIAS2, PITPNM1, PJVK, PMP22, POLG, POU3F4, POU4F3, PRKRA, PSAP, RDX, RERE, RGN, RPL38, S1PR2, SALL1,
SCARB2, SCN8A, SH3PXD2B, SIRT1, SIX1, SLC12A2, SLC12A6, SLC12A7, SLC17A8, SLC19A2, SLC1A3, SLC25A21, SLC26A4, SLC26A5, SLC4A11, SLC4A7, SLITRK6, SOBP, SOD1, SOX2, SPNS2, SPRY2, SPTBN4, SRRM4, STRC,
SUN1, SYNE4, SYNJ2, TBX1, TCF4, TECTA, TECTB, TFAP2A, TGIF1, THRB, TMC1, TMPRSS3, TNFRSF11B, TPO, TRAM2, TRIOBP, TRPA1, TRPV4, TSHR, TUB, TYRP1, UCN, USH1C, USH1G, WDTC1,
WHRN, ZCCHC14, ZEB1, ZNF24
